Organism: Homo sapiens
Source: Harmonizome dataset InterPro Predicted Protein Domain Annotations
Set type: protein domain
Association: protein-protein domain associations by sequence similarity to domain signatures
Measurement: association by computational motif search

Genes (9):
NBEAL2 WDFY4 LYST WDFY3 NSMAF LRBA WDR81 NBEAL1 NBEA

Set: BEACH domain
Link: https://www.ebi.ac.uk/interpro/entry/IPR000409
